# Stat92E (Signal-transducer and activator of transcription protein at 92E)

Organism: Drosophila melanogaster
Source: TFLink, small- and large-scale evidence

Targets (52):
Bhmt, Cdk4, CG13323, CG13510, CG13511, CG13511-RA, CG13514, CG13800-RA, CG14499, CG15043, CG16799, CG16799-RA, CG32306-RD, CG33232-RA, CG42516, CG43326, CG5255, CG5399, CG5953, CG6357, crq, dome, Ets21C, Ets97D, eve,
Gadd45, Gbeta13F, Hsp70Ba, Hsp70Bb, Hsp70Bc, Lim1, mt:ND1, oc, Pbp49, per, PGRP-LC, Ptpmeg2, Raf, rhea, rhea-RA, Sarm, shn, shn-RC, spi, stck, Svil, tsl, Ubqn, Ugt303B3, Ugt305A1,
vvl, whd
